Organism: Sus scrofa
Source: Gene Ontology annotations
Aspect: molecular function
Evidence codes: IEA electronic annotation

Genes annotated directly (1):
- GPR158: enables, IEA

GO term: G protein-coupled glycine receptor activity
Combining with glycine and transmitting the signal across the membrane by changing the activity of intracellular G protein signaling.
Identifier: GO:0160079
Synonyms: metabotropic glycine receptor activity; mGlyR
Parent terms: is a G protein-coupled neurotransmitter receptor activity
